tetralogy of fallot
Homo sapiens, GenCC gene-disease validity submissions

Identifier: MONDO:0008542

Genes (9):
- FLT4 (fms related receptor tyrosine kinase 4): supportive (autosomal dominant, Orphanet) PMID:30232381
- GATA4 (GATA binding protein 4): supportive (autosomal dominant, Orphanet) PMID:24000169
- GATA5 (GATA binding protein 5): supportive (autosomal dominant, Orphanet) PMID:23289003
- GATA6 (GATA binding protein 6): moderate (autosomal dominant, Ambry Genetics)
- JAG1 (jagged canonical Notch ligand 1): supportive (autosomal dominant, Orphanet) PMID:21893051
- KDR (kinase insert domain receptor): strong (autosomal dominant, PanelApp Australia) PMID:18931684 PMID:29650961; limited (autosomal recessive, PanelApp Australia) PMID:18931684 PMID:29650961
- NKX2-5 (NK2 homeobox 5): definitive (autosomal dominant, G2P) PMID:11714651 PMID:19948535
- POPDC1 (popeye domain cAMP effector 1): limited (autosomal recessive, Ambry Genetics)
- ZFPM2 (zinc finger protein, FOG family member 2): strong (autosomal dominant, Ambry Genetics); limited (unknown, Labcorp Genetics (formerly Invitae)) PMID:10888889 PMID:10892744; moderate (autosomal dominant, PanelApp Australia) PMID:12223418 PMID:16103912
